Thalamic edema
Homo sapiens, Human Phenotype Ontology gene annotations

Swelling within the thalamus due to the accumulation of fluid.

Identifier: HP:0025040
Synonyms: Edema of the thalamus; Oedema of the thalamus
Parent terms: is a Abnormal thalamus morphology

Genes with this phenotype in their diseases (1):
- NDE1 (nudE neurodevelopment protein 1): Hydranencephaly (ORPHA:2177, frequent)
